# GO0015879 carnitine transport

Organism: Homo sapiens
Source: miEAA, miRWalk GO mature

microRNAs (4):
hsa-miR-124-3p, hsa-miR-148b-3p, hsa-miR-335-5p, hsa-miR-9-5p
